HDACs deacetylate histones
Homo sapiens, Harmonizome dataset Reactome Pathways 2014

Link: http://www.reactome.org/PathwayBrowser/#/R-HSA-3214815
Set type: pathway

Genes (60):
- TBL1X (transducin beta like 1 X-linked)
- H2BC5 (H2B clustered histone 5)
- H2AC14 (H2A clustered histone 14)
- MBD3 (methyl-CpG binding domain protein 3)
- H2AC20 (H2A clustered histone 20)
- GATAD2B (GATA zinc finger domain containing 2B)
- TBL1XR1 (TBL1X/Y related 1)
- ARID4A (AT-rich interaction domain 4A)
- MTA1 (metastasis associated 1)
- H2BC11 (H2B clustered histone 11)
- H2BC3 (H2B clustered histone 3)
- KDM1A (lysine demethylase 1A)
- SUDS3 (SIN3A corepressor complex component SDS3)
- H2AC18 (H2A clustered histone 18)
- CHD4 (chromodomain helicase DNA binding protein 4)
- RBBP7 (RB binding protein 7, chromatin remodeling factor)
- H2AC12 (H2A clustered histone 12)
- SAP30L (SAP30 like)
- H2BC9 (H2B clustered histone 9)
- H2AC11 (H2A clustered histone 11)
- NCOR1 (nuclear receptor corepressor 1)
- H2AC1 (H2A clustered histone 1)
- H3C1 (H3 clustered histone 1)
- HDAC10 (histone deacetylase 10)
- H2BC26 (H2B clustered histone 26)
- MTA2 (metastasis associated 1 family member 2)
- H4C1 (H4 clustered histone 1)
- GATAD2A (GATA zinc finger domain containing 2A)
- ARID4B (AT-rich interaction domain 4B)
- NCOR2 (nuclear receptor corepressor 2)
- HMG20B (high mobility group 20B)
- CHD3 (chromodomain helicase DNA binding protein 3)
- H2AC6 (H2A clustered histone 6)
- HDAC3 (histone deacetylase 3)
- H2BC13 (H2B clustered histone 13)
- BRMS1 (BRMS1 transcriptional repressor and anoikis regulator)
- GPS2 (G protein pathway suppressor 2)
- SAP18 (Sin3A associated protein 18)
- H2BC14 (H2B clustered histone 14)
- H2BC15 (H2B clustered histone 15)
- REST (RE1 silencing transcription factor)
- H2BC1 (H2B clustered histone 1)
- HDAC1 (histone deacetylase 1)
- H2BC18 (H2B clustered histone 18)
- MTA3 (metastasis associated 1 family member 3)
- HDAC2 (histone deacetylase 2)
- H2BC4 (H2B clustered histone 4)
- H2AC7 (H2A clustered histone 7)
- H2AC21 (H2A clustered histone 21)
- HDAC8 (histone deacetylase 8)
- RBBP4 (RB binding protein 4, chromatin remodeling factor)
- SAP30 (Sin3A associated protein 30)
- H3C15 (H3 clustered histone 15)
- H2BC21 (H2B clustered histone 21)
- H2AC4 (H2A clustered histone 4)
- H2AC25 (H2A clustered histone 25)
- RCOR1 (REST corepressor 1)
- PHF21A (PHD finger protein 21A)
- H2BC12 (H2B clustered histone 12)
- H2BC17 (H2B clustered histone 17)
